Notch3
Mus musculus, miEAA, miRTarBase mature

microRNAs (3):
- mmu-miR-124-3p
- mmu-miR-206-3p
- mmu-miR-7a-5p
